GO term: lysosome
Organism: Rattus norvegicus
Source: Gene Ontology annotations
Aspect: cellular component
Evidence codes: EXP inferred from experiment; IBA biological aspect of ancestor; IDA direct assay; IEA electronic annotation; ISO sequence orthology; ISS sequence or structural similarity
A small lytic vacuole that has cell cycle-independent morphology found in most animal cells and that contains a variety of hydrolases, most of which have their maximal activities in the pH range 5-6. The contained enzymes display latency if properly isolated. About 40 different lysosomal hydrolases are known and lysosomes have a great variety of morphologies and functions.
Identifier: GO:0005764
Parent terms: is a lytic vacuole
Child terms with annotated genes: lysosomal membrane (326); primary lysosome (16); secondary lysosome (33); endolysosome (19); mast cell granule (8); lysosomal lumen (32); cytolytic granule (17); UDP-N-acetylglucosamine-lysosomal-enzyme N-acetylglucosaminephosphotransferase complex (2)

Genes annotated directly (46):
- Asah1 (N-acylsphingosine amidohydrolase 1): located in, IEA; ISS; ISO
- Cd34 (CD34 molecule): located in, IDA (part of metanephric podocyte) PMID:18319274
- Cpq (carboxypeptidase Q): located in, IDA PMID:22127294; IEA; ISO
- Ctbs (chitobiase): located in, IDA PMID:3084472; IEA
- Ctsb (cathepsin B): is active in, IBA | located in, EXP PMID:8001549; IEA; ISO
- Ctsc (cathepsin C): is active in, IBA | located in, EXP PMID:1740150; IDA PMID:18307834; IEA
- Ctsl (cathepsin L): located in, EXP PMID:7777858; IEA; ISO
- Doc2a (double C2 domain alpha): located in, IDA PMID:18354201; IEA
- Elapor1 (endosome-lysosome associated apoptosis and autophagy regulator 1): colocalizes with, IBA; IEA | located in, ISO
- Galns (galactosamine (N-acetyl)-6-sulfatase): is active in, ISO | located in, ISS; IEA; ISO
- Glb1 (galactosidase, beta 1): is active in, IBA; IEA; ISO | located in, IEA; ISO
- Hexa (hexosaminidase subunit alpha): is active in, IBA; ISO | located in, IEA; ISO
- Hexb (hexosaminidase subunit beta): is active in, IBA; ISO | located in, ISS; IEA; ISO
- Hyal1 (hyaluronidase 1): is active in, ISO | located in, ISS; IEA; ISO
- Ids (iduronate 2-sulfatase): is active in, IBA; ISO | located in, IEA; ISO
- Idua (alpha-L-iduronidase): is active in, ISO | located in, IEA
- Klhl22 (kelch-like family member 22): colocalizes with, ISS | located in, ISS; IEA; ISO
- Lamp1: is active in, ISO | located in, IDA PMID:15469932; IEA; ISO
- Lgmn (legumain): located in, IDA PMID:9742219; IEA; ISO
- Lipa (lipase A, lysosomal acid type): is active in, ISO | located in, IDA PMID:4062953; IEA
- LOC120093086 (sulfotransferase 1C2-like): located in, IDA PMID:10872834; IEA
- LOC134480322 (sulfotransferase 1C2A-like): located in, IDA PMID:10872834; IEA
- LOC134480324 (sulfotransferase 1C2A-like): located in, IDA PMID:10872834; IEA
- Mapkap1 (MAPK associated protein 1): is active in, ISS; ISO
- Mlc1 (modulator of VRAC current 1): located in, IDA (part of astrocyte) PMID:19931615
- Naaa (N-acylethanolamine acid amidase): located in, IEA; ISS; ISO
- Neu1 (neuraminidase 1): is active in, IBA; ISO | located in, ISO
- Plaat1 (phospholipase A and acyltransferase 1): located in, ISS
- Pld4 (phospholipase D family, member 4): is active in, ISO | located in, IEA
- Ppt1 (palmitoyl-protein thioesterase 1): is active in, IBA | located in, ISS; IEA; ISO; ISS PMID:8895569
- Ppt2 (palmitoyl-protein thioesterase 2): is active in, IBA | located in, ISS; IEA
- Prdx6 (peroxiredoxin 6): located in, EXP PMID:19700648; IEA
- Psap (prosaposin): is active in, IBA | located in, EXP PMID:8573994; EXP PMID:8601692; IEA; ISS; 1 more
- Rab14 (RAB14, member RAS oncogene family): located in, IDA PMID:15004230
- Rab7a (RAB7A, member RAS oncogene family): is active in, IBA; ISO | located in, ISO
- Rnf152 (ring finger protein 152): located in, IEA; ISS; ISO
- Rnf167 (ring finger protein 167): is active in, ISS; IEA; ISO
- Slc36a1 (solute carrier family 36 member 1): located in, IDA PMID:11390972; IDA PMID:11959859; IDA PMID:12598615
- Smpd1 (sphingomyelin phosphodiesterase 1): is active in, IBA; ISO | located in, IEA; ISO
- Sod1 (superoxide dismutase 1): part of, IDA PMID:7096343
- Sult1c2 (sulfotransferase family 1C member 2): located in, IDA PMID:10872834; IEA
- Sult1c2a (sulfotransferase family 1C member 2A): located in, IDA PMID:10872834; IEA
- Sult1c2al1 (sulfotransferase family 1C member 2A like 1): located in, IDA PMID:10872834; IEA
- Syt7 (synaptotagmin 7): located in, IDA PMID:10725327; IDA PMID:11511344; ISO
- Tpp1 (tripeptidyl peptidase 1): is active in, IBA | located in, ISS; IEA; ISO; ISS PMID:14609438
- Trpm2 (transient receptor potential cation channel, subfamily M, member 2): located in, EXP PMID:19454650; IEA; ISO

Genes annotated directly: is active in, IBA | located in, ISS; IEA; ISO (5):
Dram2, Glmp, Ifi30, Pla2g15, Tmem175

Genes annotated directly: located in, IEA (37):
- ENSRNOG00000065765
- Kif1b (kinesin family member 1B)
- Znrf1 (zinc and ring finger 1)
- Nprl3 (NPR3-like, GATOR1 complex subunit)
- Trip10 (thyroid hormone receptor interactor 10)
- Ctsj (cathepsin J)
- Tmem79 (transmembrane protein 79)
- Fnbp1 (formin binding protein 1)
- Ctsql1 (cathepsin Q like 1)
- Ap5z1 (adaptor related protein complex 5 subunit zeta 1)
- Ctsq (cathepsin Q)
- Tcirg1 (T-cell immune regulator 1, ATPase H+ transporting V0 subunit A3)
- Scarb2 (scavenger receptor class B, member 2)
- Ctso (cathepsin O)
- Chit1 (chitinase 1)
- Ctsf (cathepsin F)
- Ctsll3 (cathepsin L-like 3)
- Snx16 (sorting nexin 16)
- Hap1 (huntingtin-associated protein 1)
- AABR07043897.1
- Galc (galactosylceramidase)
- Znrf2 (zinc and ring finger 2)
- Slc48a1 (solute carrier family 48 member 1)
- Arsa (arylsulfatase A)
- Sftpb (surfactant protein B)
- Sorl1 (sortilin related receptor 1)
- Ctsrl1 (cathepsin R like 1)
- Dnase2b (deoxyribonuclease 2 beta)
- Ctsql2 (cathepsin Q-like 2)
- Vma12 (vacuolar ATPase assembly factor VMA12)
- Tnfaip3 (TNF alpha induced protein 3)
- Rnase6 (ribonuclease A family member 6)
- Smurf1 (SMAD specific E3 ubiquitin protein ligase 1)
- Cts7l2 (cathepsin 7 like 2)
- Smurf2 (SMAD specific E3 ubiquitin protein ligase 2)
- Cts7l1 (cathepsin 7 like 1)
- Psapl1 (prosaposin-like 1)

Genes annotated directly: located in, ISS; ISO (16):
Lamtor1, Syt11, Mtor, Plekhm1, Hyal2, Lamtor1l1, Itm2c, Tmem97, Cd1d1, Rab12, Slc38a9, Tmem106b, Plaat3, Sort1, Abca2, Laptm4b

Genes annotated directly: is active in, IEA; ISO (6):
- Rictor (RPTOR independent companion of MTOR, complex 2)
- Tmem163 (transmembrane protein 163)
- Col6a1 (collagen type VI alpha 1 chain)
- Mfsd2a (MFSD2 lysolipid transporter A, lysophospholipid)
- Borcs5 (BLOC-1 related complex subunit 5)
- Hyal4 (hyaluronidase 4)

Genes annotated directly: located in, ISO (71):
Ace, Akr1b10, Akr1b15, Ap5s1, App, Atp6ap2, Atp6v1a, Bbc3, Calcrl, Capn1, Cd164, Chmp2b, Cln3, Cltc, Creg1, Ctns, Cyb561a3, Dnm1l, Dram1, Fgfr3, Gabarap, Gfap, Gja1, Gpc3, Hyal3,
Il4i1, Irgm, Kcnq1, Laptm5, Lars1, Lmbrd1, Lrba, Marchf1, Marchf8, Mcoln1, Mt1a, Myo5a, Neu4, Ocrl, Plbd2, Pld1, Pofut3, Ramp3, Rap2a, Rilp, RT1-Ba, RT1-Da, RT1-DMa, RT1-DOb, Rubcn,
Slc11a1, Slc11a2, Slc35f6, Src, Stx7, Tmem192, Tmem25, Tmem59, Tmem9, Tsc2, Ube2a, Vamp8, Vma21, Vopp1, Vps11, Vps16, Vps26a, Vps36, Vps4a, Zc3hav1, Zfyve26

Genes annotated directly: located in, IEA; ISO (62):
Abca5, Acp5, Ank2, Ankrd27, Atp13a2, Capn2, Cd63, Cd68, Chid1, Cln5, Clta, Cts7, Ctsa, Ctsz, Depdc5, Dtx3l, Gba1, Gga3, Gla, Gns, Hps4, Ifnar1, Kcmf1, Lamp5, Mcrs1,
Meak7, Mfsd12, Mfsd8, Ncstn, Prss16, Psen2, Rab10, Rab38, Rasef, Rb1cc1, Rogdi, Rps6kc1, Rptor, Rragc, Rufy4, Shkbp1, Siae, Snx1, Snx14, Snx6, Spg11, Tfrc, Tlr7, Tlr9, Tpcn2,
Trim29, Trpv3, Unc13d, Unc93b1, Uvrag, Vma22, Vps13c, Vps18, Vps41, Wdr45b, Wdr48, Wwox

Genes annotated directly: is active in, IBA | located in, IEA; ISO (15):
- Aga (aspartylglucosaminidase)
- Cst7 (cystatin F)
- Ctsd (cathepsin D)
- Dpp7 (dipeptidylpeptidase 7)
- Epdr1 (ependymin related 1)
- Epg5 (ectopic P-granules 5 autophagy tethering factor)
- Fyco1 (FYVE and coiled-coil domain autophagy adaptor 1)
- Lamtor4 (late endosomal/lysosomal adaptor, MAPK and MTOR activator 4)
- Lamtor5 (late endosomal/lysosomal adaptor, MAPK and MTOR activator 5)
- Mfsd1 (major facilitator superfamily domain containing 1)
- Napsa (napsin A aspartic peptidase)
- Prcp (prolylcarboxypeptidase)
- Rab7b (Rab7b, member RAS oncogene family)
- Rragd (Ras-related GTP binding D)
- Sgsh (N-sulfoglucosamine sulfohydrolase)

Genes annotated directly: is active in, ISO | located in, ISO (4):
Hpse, Lamp2, Pld3, Spns1

Genes annotated directly: located in, ISS; IEA (5):
Manba Cryab Rab8a Insr Slco2a1

Genes annotated directly: located in, ISS; IEA; ISO (44):
Abcb9, Ada, Ank3, Arl8b, Arrdc3, Arsg, Arsk, Bace1, Bcl10, C9orf72, Cd74, Ctsg, Ctsh, Ctsk, Ctss, Cxcr4, Dnase2, Fth1, Fuca1, Gaa, Ggh, Grin2b, Grn, Has2, Hck,
Il1b, Ldlr, Lrrk2, Marchf3, Naga, Nbr1, Pcsk9, Pcyox1, Pde1c, Pip4k2a, Pla2g10, Plbd1, Rab27a, Rab3a, Rufy3, Sqstm1, Tnfaip8l2, Trim17, Wdr83

Genes annotated directly: is active in, ISO (4):
- Bloc1s2 (biogenesis of lysosomal organelles complex-1, subunit 2)
- Borcs7 (BLOC-1 related complex subunit 7)
- Dbndd2 (dysbindin domain containing 2)
- Irgq (immunity-related GTPase Q)

Genes annotated directly: is active in, IBA | located in, ISS; ISO (5):
Sidt2, Rraga, Vps33a, Rragb, Ap5m1

Genes annotated directly: is active in, IBA | located in, ISO (4):
- Vps33b
- Rab9a (RAB9A, member RAS oncogene family)
- Plekhf1 (pleckstrin homology and FYVE domain containing 1)
- Acp2 (acid phosphatase 2, lysosomal)

Genes annotated directly: is active in, IBA (8):
Slc17a5 Lyst Man2b1 Neu2 AABR07028902.1 Rab9b Neu3 Sidt1

Genes annotated directly: is active in, ISO | located in, IEA; ISO (4):
- Arsb (arylsulfatase B)
- Gusb (glucuronidase, beta)
- Npc1 (NPC intracellular cholesterol transporter 1)
- Npc2 (NPC intracellular cholesterol transporter 2)

Shown not to apply (5):
- Siglec1 (sialic acid binding Ig like lectin 1): located in, ISO
- Mfhas1 (multifunctional ROCO family signaling regulator 1): located in, ISO
- Rffl (ring finger and FYVE-like domain containing E3 ubiquitin protein ligase): located in, ISO
- Slc2a13 (solute carrier family 2 member 13): located in, ISO
- Neu4 : located in, ISO

Further genes annotated to more specific terms (270):
4933416E14Rikl, AABR07048992.1, AABR07057423.1, Abca3, Abcb6, Abcd1, Abcd4, Abhd6, Acp3, Acp4, Adam8, Akr1b1, Anxa1, Anxa11, Anxa2, Anxa6, Arf1, Arf5, Arf6, Arl8a, Atg16l1, Atp10b, Atp1a1, Atp1b1, Atp6ap1,
Atp6v0c, Atp6v0d1, Atp6v0d2, Atp6v1d, Atp6v1e1, Atp6v1g1, Atraid, Atxn3, B2m, Bloc1s1, Borcs6, Borcs8, Bri3, Calr, Calr4, Cdip1, Chmp1a, Chmp1b, Chmp2a, Chmp3, Chmp4b, Chmp4c, Chmp5, Chmp6, Chmp7,
Clcn3, Clcn4, Clcn5, Clcn6, Clcn7, Clec10a, Clec16a, Clnk, Crhbp, Cubn, Cxcr2, Deptor, Eef1a1, Elane, Entpd4, Faslg, Fcmr, Ffar4, Flcn, Fnip1, Fnip2, Ftl1, Ftl1l1, Ftl1l2, Ftl1l5,
Ftl1l7, Gimap5, Gnptab, Gnptg, Gpr137, Gpr137b, Gpr137c, Gpr143, Gpr155, Gzma, Gzmb, Gzmf, Haus8l2, Hgsnat, Hps6, Hsp90aa1, Hsp90ab1, Hspa8, Ifitm1, Ifitm2, Ifitm3, Itfg2, Kcnk6, Kics2, Kif5b,
Klc2, Kxd1, Lamp3, Lamtor2, Lamtor3, Laptm4a, Litaf, Litafd, LOC100360087, LOC100362384, LOC102553861, LOC120102993, Lrrc8a, Lrrc8e, M6pr, Man2b2, Map1lc3a, Map1lc3b, Marchf2, Marchf9, Mcoln2, Mcoln3, Mcpt3, Minar2, Mios,
Mitf, Mlst8, Mmd, Mpeg1, Mpo, Mreg, Mroh1, Myo7a, Naglu, Ncoa4, Nkg7, Nos1, Np4, Nppa, Nprl2, Nsg1, Nsg2, Oca2, Ocln, Osbpl10, Osbpl11, Osbpl9, Ostm1, P2rx4, Pdgfrb,
Pgap6, Pik3c3, Pip4p1, Pip4p2, Pla2g4e, Pla2g5, Plekhm2, Prf1, Prkcd, Prmt1, Prss57, Prtn3, Psen1, Rab30, Rab39a, Rab44, Rheb, Rmc1, Rnase1, Rnaset2, Rnf13, Rnf183, Rnf19b, RT1-B, RT1-Bb,
RT1-CE5, RT1-Db1, RT1-DMb, RT1-Ha, Sar1a, Sar1b, Sec13, Seh1l, Serpinb1a, Sesn2, Slc12a9, Slc15a3, Slc15a4, Slc17a9, Slc26a11, Slc29a3, Slc2a6, Slc30a10, Slc30a2, Slc30a3, Slc30a4, Slc31a2, Slc36a4, Slc37a3, Slc38a7,
Slc39a14, Slc39a8, Slc3a2, Slc45a1, Slc46a3, Slc49a4, Slc66a1, Slc7a11, Slc7a14, Slc7a5, Slc9b2, Snap23, Snapin, Snrnp70, Spaar, Spag9, Spata31, Sppl2a, Sppl2b, Sppl2c, Srgn, Sting1, Stx17, Stx3, Stx8,
Stxbp2, Svip, Szt2, Tab2, Tasl, Tbc1d7, Tecpr1, Tfe3, Tfeb, Tial1, Tm4sf19, Tm4sf5, Tm6sf1, Tm9sf1, Tmbim1, Tmem106a, Tmem150c, Tmem165, Tmem203, Tmem44, Tmem45b, Tmem63a, Tmem63b, Tmem63c, Tmem9b,
Tpcn1, Tpsab1, Traf3ip3, Treml4, Trim23, Tsc1, Tspan1, Uba1, Ube2m, Ubxn6, Vamp7, Vamp9, Vps13a, Vps13b, Vps39, Vti1b, Wdr24, Wdr59, Wdr81, Zp3r
